Relations of Homo sapiens SLC5A9 in curated interaction databases, through Pathway Commons

SLC5A9 interacts with CBLIF (BioGRID) [PMID 33961781]; CD63 (BioGRID) [PMID 33961781]; EGFR (IntAct/BioGRID) [PMID 35384245]; KLF8 (IntAct/BioGRID) [PMID 35140242]; NTRK1 (IntAct/BioGRID) [PMID 35384245].